# negative regulation of lymphocyte proliferation

Organism: Homo sapiens
Source: Gene Ontology annotations
Aspect: biological process
Evidence codes: IDA direct assay; IEA electronic annotation; IMP mutant phenotype

Any process that stops, prevents or reduces the rate or extent of lymphocyte proliferation.

Genes annotated directly (3):
- GAL (galanin and GMAP prepropeptide): involved in, IEA
- LST1 (leukocyte specific transcript 1): involved in, IDA PMID:10706707
- SOX11 (SRY-box transcription factor 11): involved in, IMP PMID:20624318

Further genes annotated to more specific terms (63):
ARG1, ARG2, ATM, BMP4, BTLA, BTN2A2, CD274, CD300A, CDKN2A, CEBPB, CR1, CRTAM, CTLA4, DLG5, FCGR2B, FOXJ1, FOXP3, GLMN, GNRH1, GPNMB, HAVCR2, HLA-DRB1, HLA-E, HLA-G, IHH,
IL10, IL4I1, LAPTM5, LGALS9, LGALS9B, LGALS9C, LILRB1, LILRB2, LILRB4, MIR181C, MIR185, MNDA, PDCD1LG2, PLA2G2A, PLA2G2D, PLA2G2F, PLA2G5, PRKAR1A, PRNP, PTPN11, RC3H1, RIPOR2, SCRIB, SDC4, SLC4A2,
SPN, TARM1, TMEM131L, TNFRSF13B, TNFRSF14, TNFRSF21, TWSG1, TYROBP, VSIG4, VSIR, VTCN1, XCL1, ZBTB7B

Identifier: GO:0050672
Synonyms: down regulation of lymphocyte proliferation; down-regulation of lymphocyte proliferation; downregulation of lymphocyte proliferation
Parent terms: is a negative regulation of mononuclear cell proliferation; is a regulation of lymphocyte proliferation; is a negative regulation of lymphocyte activation
Regulates: negatively regulates lymphocyte proliferation
Child terms with annotated genes: negative regulation of B cell proliferation (12); negative regulation of T cell proliferation (56)
